Organism: Aspergillus nidulans FGSC A4
Source: Gene Ontology annotations
Aspect: biological process
Evidence codes: IBA biological aspect of ancestor; IEA electronic annotation

Genes annotated directly (3):
- ANIA_00956 (tRNA-dihydrouridine synthase family protein): involved in, IEA
- ANIA_02967 (tRNA-dihydrouridine(20) synthase (NAD(+))): involved in, IBA
- dus3: involved in, IEA

GO term: tRNA dihydrouridine synthesis
The process whereby a uridine in a transfer RNA is converted to dihydrouridine.
Identifier: GO:0002943
Parent terms: is a tRNA modification
